Phenotype: posterior region development variant
Species: Caenorhabditis elegans
Database: WormBase phenotype annotations
Description: Variations in the progression of an animal's anatomy contained in the posterior region over time, compared to control animals.
Identifier: WBPhenotype:0000800
Parent terms: is a body axis development variant
Child terms with annotated genes: no back end (1)

Genes whose perturbation gives this phenotype (3):
- cec-7 (Chromo domain-containing protein): (RNAi) WBPaper00026615
- mrg-1 (Mortality factor related protein 1): (RNAi) WBPaper00026615
- evl-20 (ADP-ribosylation factor-like protein 2): (RNAi) WBPaper00005256

Further genes annotated to more specific terms (1):
unc-62
